HP_DECREASED_ACTIVITY_OF_MITOCHONDRIAL_COMPLEX_IV
Homo sapiens, MSigDB 2026.2.Hs, Human Phenotype Ontology

Decreased activity of mitochondrial complex IV. A reduction in the activity of the mitochondrial respiratory chain complex IV, which is part of the electron transport chain in mitochondria. [https://orcid.org/0000-0002-0736-9199]

Exact source: HP:0008347

Members (78):
AARS2, AGK, AHDC1, AIFM1, ATP5F1A, C1QBP, CARS2, CHCHD10, COA3, COA5, COA6, COA8, COX16, COX18, COX20, COX4I1, COX5A, COX6A2, COXFA4, CRLS1, DGUOK, DNM1L, EARS2, FBXL4, FDXR,
FLAD1, FLVCR1, GATC, GFM1, GFM2, GTPBP3, GUK1, IARS2, IBA57, ISCA2, ISCU, LRPPRC, MECR, MGME1, MIEF2, MPV17, MRM2, MRPL12, MRPL39, MRPS14, MRPS16, MRPS22, MRPS23, MRPS25, MTFMT,
MTO1, MTRFR, NARS2, NSUN3, OPA1, PET100, PET117, POLG, PUS1, QRSL1, RARS2, RRM2B, SCO2, SLC25A26, SLC25A4, SLC39A8, SUCLG1, TAMM41, TEFM, TIMM22, TK2, TRIT1, TRMT10C, TRMT5, TSFM,
UQCC2, VARS2, YARS2
